microRNA set: positive regulation of neutrophil chemotaxis (GO:0090023)
Species: Homo sapiens
Database: miEAA, GO Annotations indirect mature

microRNAs (313):
hsa-let-7a-5p, hsa-let-7b-5p, hsa-let-7c-5p, hsa-let-7d-5p, hsa-let-7e-5p, hsa-let-7f-5p, hsa-let-7g-5p, hsa-let-7i-5p, hsa-miR-1-3p, hsa-miR-100-3p, hsa-miR-101-3p, hsa-miR-101-5p, hsa-miR-106a-5p, hsa-miR-106b-5p, hsa-miR-10a-5p, hsa-miR-1178-5p, hsa-miR-1207-5p, hsa-miR-1208, hsa-miR-122-5p, hsa-miR-1224-3p, hsa-miR-1228-3p, hsa-miR-1229-3p, hsa-miR-124-3p, hsa-miR-125a-3p, hsa-miR-1260a,
hsa-miR-1260b, hsa-miR-1276, hsa-miR-1285-3p, hsa-miR-1294, hsa-miR-1304-3p, hsa-miR-1324, hsa-miR-1343-5p, hsa-miR-135a-5p, hsa-miR-136-5p, hsa-miR-139-3p, hsa-miR-140-3p, hsa-miR-142-3p, hsa-miR-142-5p, hsa-miR-144-3p, hsa-miR-145-5p, hsa-miR-146a-5p, hsa-miR-1470, hsa-miR-148b-3p, hsa-miR-150-5p, hsa-miR-155-5p, hsa-miR-16-1-3p, hsa-miR-16-5p, hsa-miR-17-5p, hsa-miR-183-3p, hsa-miR-185-3p,
hsa-miR-188-3p, hsa-miR-1915-3p, hsa-miR-193a-3p, hsa-miR-193b-3p, hsa-miR-194-5p, hsa-miR-196a-3p, hsa-miR-199a-5p, hsa-miR-19b-3p, hsa-miR-202-3p, hsa-miR-203a-3p, hsa-miR-203b-3p, hsa-miR-204-5p, hsa-miR-20a-5p, hsa-miR-20b-5p, hsa-miR-21-5p, hsa-miR-2110, hsa-miR-2115-3p, hsa-miR-2115-5p, hsa-miR-2116-5p, hsa-miR-22-5p, hsa-miR-224-5p, hsa-miR-23a-3p, hsa-miR-25-3p, hsa-miR-25-5p, hsa-miR-300,
hsa-miR-301a-3p, hsa-miR-302c-3p, hsa-miR-302d-3p, hsa-miR-30a-3p, hsa-miR-30a-5p, hsa-miR-30b-5p, hsa-miR-30c-5p, hsa-miR-3126-5p, hsa-miR-3150a-3p, hsa-miR-3151-5p, hsa-miR-3155a, hsa-miR-3155b, hsa-miR-3156-3p, hsa-miR-3157-5p, hsa-miR-3166, hsa-miR-3175, hsa-miR-3187-3p, hsa-miR-3187-5p, hsa-miR-32-5p, hsa-miR-320a-3p, hsa-miR-320b, hsa-miR-320c, hsa-miR-320d, hsa-miR-323a-3p, hsa-miR-329-3p,
hsa-miR-335-5p, hsa-miR-361-5p, hsa-miR-3612, hsa-miR-362-3p, hsa-miR-3622b-5p, hsa-miR-363-3p, hsa-miR-365a-3p, hsa-miR-365b-3p, hsa-miR-3665, hsa-miR-3667-5p, hsa-miR-367-3p, hsa-miR-3686, hsa-miR-369-3p, hsa-miR-3692-3p, hsa-miR-3714, hsa-miR-374a-3p, hsa-miR-374a-5p, hsa-miR-374b-5p, hsa-miR-374c-5p, hsa-miR-375-3p, hsa-miR-378a-5p, hsa-miR-378g, hsa-miR-378j, hsa-miR-381-3p, hsa-miR-3909,
hsa-miR-3934-5p, hsa-miR-3977, hsa-miR-425-3p, hsa-miR-4253, hsa-miR-4260, hsa-miR-4263, hsa-miR-4273, hsa-miR-4278, hsa-miR-4283, hsa-miR-4287, hsa-miR-4308, hsa-miR-4311, hsa-miR-4314, hsa-miR-4316, hsa-miR-4325, hsa-miR-4426, hsa-miR-4429, hsa-miR-4435, hsa-miR-4437, hsa-miR-4445-5p, hsa-miR-4456, hsa-miR-4458, hsa-miR-4468, hsa-miR-4469, hsa-miR-4486,
hsa-miR-4489, hsa-miR-4492, hsa-miR-4498, hsa-miR-4500, hsa-miR-4505, hsa-miR-4509, hsa-miR-450a-2-3p, hsa-miR-4635, hsa-miR-4647, hsa-miR-4651, hsa-miR-4662b, hsa-miR-4667-3p, hsa-miR-4667-5p, hsa-miR-4674, hsa-miR-4677-3p, hsa-miR-4677-5p, hsa-miR-4680-5p, hsa-miR-4685-3p, hsa-miR-4690-3p, hsa-miR-4700-5p, hsa-miR-4701-5p, hsa-miR-4716-5p, hsa-miR-4720-3p, hsa-miR-4726-3p, hsa-miR-4731-5p,
hsa-miR-4736, hsa-miR-4744, hsa-miR-4755-3p, hsa-miR-4761-3p, hsa-miR-4763-3p, hsa-miR-4772-3p, hsa-miR-4780, hsa-miR-4795-5p, hsa-miR-4799-5p, hsa-miR-483-3p, hsa-miR-484, hsa-miR-499a-3p, hsa-miR-499b-3p, hsa-miR-5001-3p, hsa-miR-5001-5p, hsa-miR-508-5p, hsa-miR-515-5p, hsa-miR-516a-3p, hsa-miR-516b-3p, hsa-miR-5189-5p, hsa-miR-519d-3p, hsa-miR-519d-5p, hsa-miR-519e-5p, hsa-miR-520b-3p, hsa-miR-520g-3p,
hsa-miR-520h, hsa-miR-532-3p, hsa-miR-541-3p, hsa-miR-542-3p, hsa-miR-548s, hsa-miR-548u, hsa-miR-5571-5p, hsa-miR-5572, hsa-miR-5586-3p, hsa-miR-5587-5p, hsa-miR-562, hsa-miR-5685, hsa-miR-5692b, hsa-miR-5692c, hsa-miR-5695, hsa-miR-5697, hsa-miR-570-3p, hsa-miR-5700, hsa-miR-574-3p, hsa-miR-576-5p, hsa-miR-5787, hsa-miR-582-5p, hsa-miR-583, hsa-miR-586, hsa-miR-588,
hsa-miR-605-3p, hsa-miR-608, hsa-miR-612, hsa-miR-6124, hsa-miR-6132, hsa-miR-615-3p, hsa-miR-623, hsa-miR-624-3p, hsa-miR-629-3p, hsa-miR-640, hsa-miR-650, hsa-miR-6504-3p, hsa-miR-651-3p, hsa-miR-6512-3p, hsa-miR-6513-3p, hsa-miR-652-3p, hsa-miR-654-5p, hsa-miR-655-3p, hsa-miR-658, hsa-miR-661, hsa-miR-6719-3p, hsa-miR-6720-5p, hsa-miR-6736-3p, hsa-miR-6739-3p, hsa-miR-6749-3p,
hsa-miR-6756-5p, hsa-miR-6760-3p, hsa-miR-6763-5p, hsa-miR-6764-5p, hsa-miR-6766-5p, hsa-miR-6769a-5p, hsa-miR-6769b-5p, hsa-miR-6778-3p, hsa-miR-6779-3p, hsa-miR-6780b-3p, hsa-miR-6782-5p, hsa-miR-6787-3p, hsa-miR-6789-5p, hsa-miR-6790-3p, hsa-miR-6791-3p, hsa-miR-6808-5p, hsa-miR-6810-5p, hsa-miR-6814-5p, hsa-miR-6819-3p, hsa-miR-6821-3p, hsa-miR-6824-5p, hsa-miR-6825-5p, hsa-miR-6829-3p, hsa-miR-6836-3p, hsa-miR-6836-5p,
hsa-miR-6839-5p, hsa-miR-6840-3p, hsa-miR-6849-3p, hsa-miR-6852-3p, hsa-miR-6857-5p, hsa-miR-6860, hsa-miR-6862-5p, hsa-miR-6873-5p, hsa-miR-6875-3p, hsa-miR-6875-5p, hsa-miR-6877-3p, hsa-miR-6890-3p, hsa-miR-6893-5p, hsa-miR-7150, hsa-miR-7156-5p, hsa-miR-7158-3p, hsa-miR-7161-5p, hsa-miR-7162-5p, hsa-miR-762, hsa-miR-764, hsa-miR-766-3p, hsa-miR-7703, hsa-miR-7845-5p, hsa-miR-8086, hsa-miR-8089,
hsa-miR-873-5p, hsa-miR-885-5p, hsa-miR-9-3p, hsa-miR-9-5p, hsa-miR-92a-2-5p, hsa-miR-92a-3p, hsa-miR-92b-3p, hsa-miR-93-3p, hsa-miR-93-5p, hsa-miR-939-3p, hsa-miR-939-5p, hsa-miR-940, hsa-miR-98-5p
